# Uterine Cervical Neoplasm

Organism: Homo sapiens
Source: Harmonizome dataset DisGeNET Gene-Disease Associations
Set type: disease
Association: gene-disease associations curated from genetic association studies
Measurement: genetic association by data aggregation from genome-wide association and other genetic association studies

Genes (131):
PCDH10, TOP2A, BCL2, CDKN1B, APEX1, MAPK3, RHCG, SLC12A9, SERPINF1, WNT2, GHR, TMED7-TICAM2, SF3B6, NFE2L2, PIAS3, SOX9, IL17A, LAMTOR2, MTOR, MYC, HRAS, LDHA, UVRAG, ARHGAP24, FANCF,
BMP7, TNC, PRKN, ZNRD2, TLR7, IFI27, TP63, TSPAN1, U2AF1, TYMS, CDH1, CASP8, TMED7, LGALS1, ID1, MTHFR, HES1, GH1, TICAM2, MMP7, CD274, LUM, CDK2AP2, CSF1, SMUG1,
NOTCH1, EGFR, JAK2, MAPK1, SRSF2, MMP2, NOTCH2, FGFR3, TP53, CYLD, STAT3, EGF, CDKN1A, PTEN, TGFB1, TERT, PAX1, IL6, PSMD9, GNAS, ZNF350, S100A9, CDKN2A, RPE65, HLA-DPB1,
PCNA, TP73, SMAD2, ERBB3, MMP20, RPP14, ERCC1, KRAS, CTNNB1, FBXW7, CCND1, BIRC5, SKP2, UCHL5, TNF, B4GALT2, APOBEC3B, PTGS2, RARB, CKAP4, SMAD4, ETS1, POU4F1, TLR9, CREBBP,
XRCC1, RAF1, MMP9, UCHL3, CDC42, RNASE3, LAMP3, CLPTM1L, E2F1, SOX1, DSPP, NDUFA13, YY1, TXNDC5, VEGFA, CXCL10, SUB1, EPAS1, EP300, UCHL1, WNT5A, ARID1A, ZNF582, SPAG9, PIK3CA,
KMT2A, STK11, ERBB2, PRSS50, DCTN6, DLG1

Link: https://www.disgenet.org/browser/0/1/0/C0007873
